pronephric podocyte
Danio rerio, Alliance of Genome Resources curated wild-type expression

Podocyte that is part of the pronephros.

Identifier: ZFA:0001673
Parent terms: is a anatomical entity; is a podocyte; part of pronephric glomerulus
Aspect: zebrafish anatomy

Genes expressed here (17):
- kirrel2 (kirre like nephrin family adhesion molecule 2): (Pharyngula:Prim-25, RNA in situ) PMID:22099175
- hey1 (hes related family bHLH transcription factor with YRPW motif 1): (Segmentation:14-19 somites, RNA in situ) PMID:21871448; (Pharyngula:Prim-5, RNA in situ) PMID:21871448
- podxl (podocalyxin-like): (Hatching:Long-pec, RNA in situ) PMID:21871448; (Hatching:Long-pec, RNA in situ) PMID:25446529; 9 more
- nphs2 (NPHS2 stomatin family member, podocin): (Pharyngula:Prim-5, RNA in situ) PMID:22274699; (Hatching:Pec-fin, RNA in situ) PMID:19393641; 5 more
- kif21a (kinesin family member 21A): (Larval:Day 5, immunohistochemistry) PMID:37932480
- wnt2ba (wingless-type MMTV integration site family, member 2Ba): (Hatching:Long-pec, RNA in situ) PMID:36359386; (Pharyngula:Prim-5, RNA in situ) PMID:36359386
- apol1 (apolipoprotein L1): (Larval:Day 4, immunohistochemistry) PMID:27138898
- vegfaa (vascular endothelial growth factor Aa): (Pharyngula:Prim-25, RNA in situ) PMID:10885753
- wt1a (WT1 transcription factor a): (Hatching:Long-pec, RNA in situ) PMID:32750455; (Hatching:Long-pec, RNA in situ) PMID:28579318; 25 more
- nphs1 (NPHS1 adhesion molecule, nephrin): (Hatching:Long-pec, RNA in situ) PMID:18787069; (Hatching:Long-pec, RNA in situ) PMID:23160512; 16 more
- tjp1a (tight junction protein 1a): (Pharyngula:Prim-25, immunohistochemistry) PMID:24224085; (Hatching:Long-pec, immunohistochemistry) PMID:24224085; 3 more
- itga3b (integrin subunit alpha 3b): (Hatching:Long-pec, RNA in situ) PMID:21871448; (Pharyngula:Prim-25, RNA in situ) PMID:21871448
- pax2a (paired box 2a): (Segmentation:14-19 somites, RNA in situ) PMID:21871448; (Pharyngula:Prim-5, RNA in situ) PMID:23160512
- foxc1a (forkhead box C1a): (Pharyngula:Prim-5, RNA in situ) PMID:28579318; (Hatching:Long-pec, RNA in situ) PMID:28579318
- lhx1a (LIM homeobox 1a): (Segmentation:14-19 somites, RNA in situ) PMID:21871448; (Pharyngula:Prim-5, RNA in situ) PMID:23160512; 2 more
- wt1b (WT1 transcription factor b): (Hatching:Long-pec, RNA in situ) PMID:25446529; (Hatching:Long-pec, RNA in situ) PMID:28579318; 18 more
- mafba (MAF bZIP transcription factor Ba): (Hatching:Long-pec, RNA in situ) PMID:28579318; (Hatching:Long-pec, RNA in situ) PMID:21871448; 4 more
